Phenotype: absent tooth placode
Species: Mus musculus
Database: Mouse Genome Informatics, Mammalian Phenotype annotations of single-gene genotypes
Description: missing the local thickening that is normally formed within the primary dental lamina and grows into a solid epithelial tooth bud that invades the underlying mesenchyme; the placodes consist of thickened epithelium and underlying neural crest derived mesenchyme, and they function as the first signaling centers of the tooth
Identifier: MP:0000117
Synonyms: absence of tooth anlage; absence of tooth primordium; absent dental anlage; absent dental placode; absent dental primordium; absent odontogenic placode
Parent terms: is a abnormal tooth placode morphology

Genes whose perturbation gives this phenotype (2):
- Trp63 (transformation related protein 63): Trp63<tm1Fmc>/Trp63<tm1Fmc> PMID:10227294
- Hhat (hedgehog acyltransferase): Hhat<Tg(TFAP2A-cre)1Will>/Hhat<Tg(TFAP2A-cre)1Will> PMID:23055936
